# microvillus

Organism: Mus musculus
Source: Gene Ontology annotations
Aspect: cellular component
Evidence codes: IBA biological aspect of ancestor; IDA direct assay; IEA electronic annotation; IMP mutant phenotype; ISO sequence orthology; ISS sequence or structural similarity

Thin cylindrical membrane-covered projections on the surface of an animal cell containing a core bundle of actin filaments. Present in especially large numbers on the absorptive surface of intestinal cells.

Genes annotated directly (46):
- Prom1 (prominin 1): is active in, IBA | located in, IDA (part of neurectodermal cell; part of telencephalon ventricular layer) PMID:15976444; IDA PMID:9356465
- Ptprh (protein tyrosine phosphatase receptor type H): located in, IDA (part of brush border epithelial cell; part of alimentary system) PMID:19170756; IDA (part of colon epithelial cell) PMID:26195794
- Slc10a2 (solute carrier family 10, member 2): located in, IDA (part of small intestine) PMID:23200860
- Prom2 (prominin 2): is active in, IBA | located in, ISO; ISS PMID:12514187
- Iqgap2 (IQ motif containing GTPase activating protein 2): located in, IDA (part of mammary gland epithelial cell) PMID:18604197
- Exoc4 (exocyst complex component 4): located in, IDA (part of neuron) PMID:19587293
- Atp6v1b2 (ATPase, H+ transporting, lysosomal V1 subunit B2): located in, IDA PMID:17898041; IDA PMID:18667600
- Msn (moesin): is active in, IBA | located in, IDA PMID:9472040; IEA; ISO
- Enpp7 (ectonucleotide pyrophosphatase/phosphodiesterase 7): is active in, IBA | located in, IEA; ISO
- Stard10 (StAR related lipid transfer domain containing 10): is active in, IBA | located in, IDA (part of small intestine) PMID:23200860
- Rdx (radixin): is active in, IBA | located in, IDA PMID:12068294; IDA PMID:15093731; IDA (part of thyroid follicular cell) PMID:21047789; IDA PMID:24285636; 3 more
- Fscn1 (fascin actin-bundling protein 1): is active in, IBA | located in, ISS; IEA; ISO
- Anks4b (ankyrin repeat and sterile alpha motif domain containing 4B): is active in, IBA | located in, IDA PMID:26812018; IEA; ISO
- Aqp5 (aquaporin 5): located in, IDA (part of epithelial cell of lung) PMID:11707570
- Foxa1 (forkhead box A1): located in, IDA (part of intestinal epithelial cell) PMID:23266329
- Ift20 (intraflagellar transport 20): located in, IDA (part of cochlear outer hair cell; part of cochlea) PMID:25605782
- 2900026A02Rik (RIKEN cDNA 2900026A02 gene): located in, IDA PMID:36790915
- Grxcr2 (glutaredoxin, cysteine rich 2): is active in, IBA | located in, IDA PMID:24619944; ISO; IEA
- Cdh1 (cadherin 1): located in, IDA PMID:33129760
- Myo7b (myosin VIIB): is active in, IBA | located in, IDA PMID:24725409; IEA; ISO
- Slc27a4 (solute carrier family 27 (fatty acid transporter), member 4): located in, IDA (part of ileum) PMID:10518211
- Tgfb1 (transforming growth factor, beta 1): colocalizes with, ISS; IEA; ISO
- Myo1a (myosin IA): is active in, IBA | located in, IMP PMID:15758024; IDA PMID:9933937; ISS; IEA; 1 more
- Bbs2 (Bardet-Biedl syndrome 2): located in, IDA (part of cochlear outer hair cell; part of cochlea) PMID:25605782
- Ush1c (USH1 protein network component harmonin): located in, IDA PMID:24725409; IEA; ISO
- Ctsl (cathepsin L): located in, ISS; ISO
- Fmn2 (formin 2): located in, IDA PMID:23439682
- Myo1g (myosin IG): is active in, IBA | located in, IDA (part of B cell) PMID:24310084
- Atp6v1e1 (ATPase, H+ transporting, lysosomal V1 subunit E1): located in, IDA PMID:18667600
- Ezr (ezrin): is active in, IBA | located in, IDA (part of early embryonic cell (metazoa); part of embryo) PMID:17138661; IDA (part of intestinal epithelial cell; part of intestine epithelium) PMID:20551175; IDA PMID:23284756; IDA PMID:9472040; 2 more
- Wwox (WW domain-containing oxidoreductase): colocalizes with, IEA; ISO
- Clca1 (chloride channel accessory 1): located in, IDA (part of small intestine) PMID:23266329
- Clrn1 (clarin 1): located in, IEA; ISO PMID:19423712
- Vil1 (villin 1): located in, IDA (part of brush cell of tracheobronchial tree) PMID:21606356; ISS; IEA; ISO
- Muc17 (mucin 17, cell surface associated): located in, IDA (part of enterocyte) PMID:23784542
- Cd44 (CD44 antigen): located in, IDA PMID:9472040; IEA
- Tprn (taperin): located in, IDA PMID:24285636; IEA
- Dcxr (dicarbonyl L-xylulose reductase): located in, IDA PMID:11882650
- Atp6v1b1 (ATPase, H+ transporting, lysosomal V1 subunit B1): located in, IDA (part of epithelial cell) PMID:17392376; IDA (part of olfactory epithelial cell) PMID:18667600
- Atp6v1a (ATPase, H+ transporting, lysosomal V1 subunit A): located in, IDA PMID:18667600
- Pdgfra (platelet derived growth factor receptor, alpha polypeptide): located in, IDA (part of intestinal epithelial cell) PMID:23266329
- Crb1 (crumbs family member 1, photoreceptor morphogenesis associated): located in, IDA (part of Mueller cell; part of retina) PMID:16885194; ISO; IEA
- Icam2 (intercellular adhesion molecule 2): located in, IDA PMID:9472040; IEA
- Pdgfa (platelet derived growth factor, alpha): located in, IDA PMID:12101409
- Myo1c (myosin IC): is active in, IBA | located in, ISO
- Myo7a (myosin VIIA): located in, ISO PMID:7568224

Genes annotated directly: located in, IEA; ISO (8):
Cdhr2, Angpt1, Aoc3, Myo6, Clic4, Lrrk2, Cblif, Jam3

Genes annotated directly: is active in, IBA (6):
Myo1f Myo1b Myo1d Fscn3 Myo1h Myo1e

Genes annotated directly: located in, ISO (18):
Atp7a, Bpifa1, Cbr1, Cbr1b, Cdhr5, Cftr, Cnp, Dlg1, Erbb2, Kcnj10, Kif13b, Lipc, Lyz1, Lyz2, Nedd4, Oxtr, Tek, Vcam1

Genes annotated directly: located in, IEA (7):
- Cd302 (CD302 antigen)
- Gamt (guanidinoacetate methyltransferase)
- Grxcr1 (glutaredoxin, cysteine rich 1)
- Otop1 (otopetrin 1)
- Plekhg6 (pleckstrin homology and RhoGEF domain containing G6)
- Podxl (podocalyxin-like)
- Tbc1d10a (TBC1 domain family, member 10a)

Genes annotated directly: located in, ISS; IEA; ISO (5):
Hyal2 Nherf1 Spn Calml4 Spef1

Genes annotated directly: located in, ISO; IEA (4):
Ca2 Espn Fabp2 Rapgef3

Further genes annotated to more specific terms (28):
- Amn1 (antagonist of mitotic exit network 1)
- Slc7a8 (solute carrier family 7 (cationic amino acid transporter, y+ system), member 8)
- Itgb3 (integrin beta 3)
- Muc4 (mucin 4)
- Adcy6 (adenylate cyclase 6)
- Slc38a4 (solute carrier family 38, member 4)
- Cubn (cubilin)
- Dpep1 (dipeptidase 1)
- Slc26a2 (solute carrier family 26 (sulfate transporter), member 2)
- Scarb1 (scavenger receptor class B, member 1)
- Cd24a (CD24a antigen)
- Ca9 (carbonic anhydrase 9)
- Pdpn (podoplanin)
- Nfasc (neurofascin)
- Muc20 (mucin 20)
- Slc7a5 (solute carrier family 7 (cationic amino acid transporter, y+ system), member 5)
- Ctnnb1 (catenin beta 1)
- Ceacam20 (CEA cell adhesion molecule 20)
- Slc7a11 (solute carrier family 7 (cationic amino acid transporter, y+ system), member 11)
- Pdzk1 (PDZ domain containing 1)
- Ceacam1 (CEA cell adhesion molecule 1)
- Akr1b1 (aldo-keto reductase family 1 member B)
- Slc34a2 (solute carrier family 34 (sodium phosphate), member 2)
- Sis (sucrase isomaltase)
- Mttp (microsomal triglyceride transfer protein)
- Itgav (integrin alpha V)
- Amn (amnionless)
- Slc6a6 (solute carrier family 6 (neurotransmitter transporter, taurine), member 6)

Identifier: GO:0005902
Parent terms: is a actin-based cell projection
Child terms with annotated genes: microvillus membrane (35); Schwann cell microvillus (3)
